# tube formation

Organism: Homo sapiens
Source: Gene Ontology annotations
Aspect: biological process
Evidence codes: IBA biological aspect of ancestor; IDA direct assay; IEA electronic annotation; IMP mutant phenotype; ISS sequence or structural similarity

Creation of the central hole of a tube in an anatomical structure through which gases and/or liquids flow.

Genes annotated directly (8):
- ATOH8 (atonal bHLH transcription factor 8): involved in, IMP PMID:24463812
- DAB2IP (DAB2 interacting protein): involved in, IMP PMID:19033661; IEA
- ITGB1BP1 (integrin subunit beta 1 binding protein 1): involved in, IDA PMID:20616313
- MIR210 (microRNA 210): involved in, IMP (occurs in microvascular endothelial cell) PMID:23322395
- NOTCH1 (notch receptor 1): involved in, IMP PMID:20616313
- SDCCAG8 (SHH signaling and ciliogenesis regulator SDCCAG8): involved in, ISS; IBA; IEA
- VEGFA (vascular endothelial growth factor A): involved in, IDA PMID:19033661
- YWHAZ (tyrosine 3-monooxygenase/tryptophan 5-monooxygenase activation protein zeta): involved in, IEA

Further genes annotated to more specific terms (59):
BBS4, BCL10, BMP4, BMP5, BMP7, CELSR1, CEP290, COBL, DEAF1, DLC1, DVL2, EHF, FGFR2, FOLR1, FUZ, GATA3, GDNF, GREM1, GRHL2, GRHL3, HES5, HOXA1, IFT122, IRX1, IRX2,
IRX3, KDM2B, LMO4, LRP2, MTHFD1, MTHFD1L, MTHFR, NOG, OSR1, PAX2, PAX8, PHACTR4, PLXNB2, PODXL, PRICKLE1, PROX1, PTCH1, RALA, SCRIB, SEMA4C, SIX1, SKI, SLC39A12, SOX8, SOX9,
SPRY1, STIL, TCAP, TGFB1, TGFB2, TRAF6, TSC2, VANGL2, VASP

Identifier: GO:0035148
Synonyms: tube lumen formation
Parent terms: is a anatomical structure formation involved in morphogenesis; part of tube morphogenesis
Child terms with annotated genes: tube closure (33); semicircular canal formation (1); epithelial tube formation (58)
